Gene list: protein acetyltransferase complex
Species: Homo sapiens
Database: Harmonizome dataset COMPARTMENTS Text-mining Protein Localization Evidence Scores
Description: A complex that catalyzes the transfer of an acetyl group to a protein acceptor molecule. (Gene Ontology, GO_0031248)
Set type: cellular component
Association: protein-cellular component associations from automated text-mining of biomedical literature
Measurement: association by text-mining

Genes (303):
NAA25, NAA15, NAA11, NAA10, NAA50, NAA16, NAA30, KAT6B, PCNP, SYS1, KAT6A, NAA35, ARL8B, FOXP3, ARFRP1, GLYATL1, ELP3, SOX1, HDAC1, HDAC6, NAT1, CARM1, TMPRSS2, TAFAZZIN, ACSS2,
EP300, E2F4, NCOA2, HDAC9, GRIP1, SIRT1, SIRT2, TBP, PTMS, KAT2B, BFSP2, TAF8, TP53, DNMT1, CREBBP, XRCC6, H4C5, H4C4, H4C12, H4C11, H4C1, H4C2, H4C3, H4C15, H4C8,
H4C9, H4C6, H4C14, H4C13, H4C16, TRRAP, TPM1, TADA2A, SGF29, ATXN7, H3-7, H3-3B, H3-3A, TADA3, KAT5, SUPT20H, TADA2B, ATXN7L3, MBIP, ISCA2, BTAF1, USP22, YEATS2, SF3B3, ING1,
GTF2B, POLE4, H2BC18, H2BC9, H2BC26, H2BC5, H2BC7, H2BC4, H2BC1, EP400, TAF10, MRGBP, ENY2, MSL2, KAT2A, POLE3, WDR5, NBPF1, DMAP1, ASH2L, CCDC134, SMARCA2, SMARCA4, SMARCA1, BRD1,
TAF9B, TREX2, MEAF6, SETD2, RBBP5, YEATS4, SUPT7L, MORF4L2, MCRS1, BRPF1, TMEM54, TAF1L, MSL3, SRRT, ZNF629, ZNF569, ZNF501, ZNF763, TCF3, SRCAP, ZNF44, BCL6B, CRX, BRPF3, ZNF436,
DDB1, LGALS1, KAT14, TAF12, SIRT7, NUFIP1, SIRT4, SIRT5, ZKSCAN7, NR2E3, PBX1, PYGO2, H2AC20, H2AC18, H2AC19, SIRT6, MAP3K7, TAF3, SNRPA1, KAT8, ZNF135, TAF1, ING4, NRL, SMARCC1,
H3-5, DDB2, SLK, BDP1, SUDS3, ING5, MORF4, POLR2I, RUVBL1, HINT1, H2AX, MED26, TCF12, TRIM10, TRIM26, BCL6, TRIM15, JTB, LRWD1, SMARCE1, TBX2, HCFC1, KDM5C, ATM, SMG1,
KAT7, EBP, NANS, APTX, LGALS7B, KMT5A, RPS5, TAF15, ISYNA1, NSL1, MOCS2, CHD1, RUVBL2, SIRT3, ELOVL4, CIB1, ANKRD2, ACTR3B, ING3, KMT5C, OFD1, CAND1, KSR1, PRC1, KMT2B,
TBX5, ADH4, MARCKSL1, NPAT, VPS72, RNF20, H2AZ1, ELP4, HTT, TSC2, CUL4A, ADH1B, TERF1, CNOT1, PLK1, LSM1, GGH, AGPS, PNN, CPSF4, UBE2N, LGALS4, B4GALNT2, ELP2, LDHA,
CR1, MAGEA3, TAF6L, H2AC14, H2AC12, H2AJ, H2AC7, H2AC17, H2AC11, GLI2, MACROH2A2, H2AC4, H2AC8, H2AZ2, SETD7, H2AB1, DPH3, H2AB2, MACROH2A1, IL7, PRKDC, TPR, FAM107A, BEST1, BCAS3,
SETD1A, OXT, GLI1, BRD8, MAPK8, OPRM1, CUL2, ELOB, HNMT, ATN1, TERT, RFX1, NUP98, HMGB1, OPA1, MGP, PAX5, MEIS1, SUMO3, POLR2G, TOP1, IMMT, SUMO2, CDKN2A, AQP1,
SPG7, HOXD9, HTATIP2, SMAD4, MYLK, RBM14, HMGA2, MATK, CYP21A2, EIF6, SUPT5H, CUL1, PPP6C, PPP3CC, ANP32A, HOXA9, PPP5C, PPP2CB, JUN, LHX3, CIITA, CASP7, PPP3CB, HDAC3, PPEF1,
PPP3CA, PPP1CB, ME3
